Set: glutathione transferase activity (GO:0004364)
Species: Drosophila melanogaster
Database: FlyEnrichr library GO Molecular Function 2018
Set type: genes annotated to a Gene Ontology molecular function

Genes (40):
- GstE6 (Glutathione S transferase E6)
- GstO2 (Glutathione S transferase O2)
- GstD9 (Glutathione S transferase D9)
- GstT2 (Glutathione S transferase T2)
- eEF1gamma (eukaryotic translation elongation factor 1 gamma)
- GstE9 (Glutathione S transferase E9)
- GstD1 (Glutathione S transferase D1)
- GstE12 (Glutathione S transferase E12)
- GstZ1 (Glutathione S transferase Z1)
- GstD5 (Glutathione S transferase D5)
- se (sepia)
- GstT3 (Glutathione S transferase T3)
- gfzf (GST-containing FLYWCH zinc-finger protein)
- GstE11 (Glutathione S transferase E11)
- CG33178 (uncharacterized protein)
- GstD10 (Glutathione S transferase D10)
- GstE7 (Glutathione S transferase E7)
- GstO1 (Glutathione S transferase O1)
- GstE8 (Glutathione S transferase E8)
- GstT1 (Glutathione S transferase T1)
- GstS1 (Glutathione S transferase S1)
- GstE1 (Glutathione S transferase E1)
- GstO3 (Glutathione S transferase O3)
- GstD7 (Glutathione S transferase D7)
- Mgstl (Microsomal glutathione S-transferase-like)
- GstT4 (Glutathione S transferase T4)
- GstD2 (Glutathione S transferase D2)
- GstD6 (Glutathione S transferase D6)
- GstE2 (Glutathione S transferase E2)
- GstD3 (Glutathione S transferase D3)
- GstZ2 (Glutathione S transferase Z2)
- GstE13 (Glutathione S transferase E13)
- GstD11 (Glutathione S transferase D11)
- GstE5 (Glutathione S transferase E5)
- GstE4 (Glutathione S transferase E4)
- GstE14 (Glutathione S transferase E14)
- GstE10 (Glutathione S transferase E10)
- GstE3 (Glutathione S transferase E3)
- GstD8 (Glutathione S transferase D8)
- GstD4 (Glutathione S transferase D4)
